long QT syndrome 2
Drosophila melanogaster, Alliance of Genome Resources disease annotations

A long QT syndrome that has material basis in dominant inheritance of mutation in the KCNH2 gene on chromosome 7q36.1.

Identifier: DOID:0110645
Synonyms: KCNH2-RELATED LONG QT SYNDROME; LONG QT SYNDROME, BRADYCARDIA-INDUCED; LQT2
Parent terms: is a autosomal dominant disease; is a digenic disease; is a long QT syndrome
Evidence codes: IEA electronic annotation

Associated genes (2):
- Alg10 (ALG10 alpha-1,2-glucosyltransferase): implicated via orthology, IEA based on ALG10B (Hsa)
- sei (seizure): implicated via orthology, IEA based on KCNH2 (Hsa), kcnh6a (Dre)
